TXNDC15 (Homo sapiens): relations recorded in curated interaction databases

TXNDC15 interacts with AGPAT5 (BioGRID) [PMID 26186194]; ASIC4 (IntAct/BioGRID) [PMID 28514442, 33961781]; ASPH (IntAct/BioGRID) [PMID 32296183]; ATP13A1 (BioGRID) [PMID 33961781]; ATP1B1 (BioGRID) [PMID 33961781]; ATP1B4 (IntAct/BioGRID) [PMID 26186194, 28514442, 33961781]; ATP2B3 (IntAct/BioGRID) [PMID 26186194, 28514442, 33961781]; BRINP3 (IntAct/BioGRID) [PMID 28514442, 33961781]; CCDC47 (BioGRID) [PMID 35271311]; CCL19 (BioGRID) [PMID 33961781]; CERS6 (IntAct/BioGRID) [PMID 26186194, 28514442, 33961781]; CLGN (BioGRID) [PMID 33961781]; DIPK1A (BioGRID) [PMID 33961781]; DNAJC25 (BioGRID) [PMID 33961781]; FBXO2 (BioGRID) [PMID 33961781]; FBXO6 (BioGRID) [PMID 22268729]; FUT3 (IntAct/BioGRID) [PMID 28514442, 33961781]; GET1 (BioGRID) [PMID 33961781]; GPR21 (IntAct/BioGRID) [PMID 28514442, 33961781]; GPR89A (BioGRID) [PMID 26186194, 28514442]; GPR89B (IntAct/BioGRID) [PMID 26186194, 28514442]; GRAMD2B (IntAct/BioGRID) [PMID 26186194, 28514442, 33961781]; HLCS (IntAct) [PMID 35914814]; IL17A (IntAct/BioGRID) [PMID 26186194, 28514442, 33961781]; ITIH3 (BioGRID) [PMID 33961781].
TXNDC15 interacts with KIDINS220 (BioGRID) [PMID 26186194]; LCN6 (BioGRID) [PMID 33961781]; LMAN2L (IntAct/BioGRID) [PMID 28514442]; LRRC59 (BioGRID) [PMID 34079125]; MARCHF6 (IntAct/BioGRID) [PMID 26186194, 28514442, 32614325, 33961781]; MCUB (IntAct/BioGRID) [PMID 26186194, 28514442, 33961781]; MPPE1 (IntAct/BioGRID) [PMID 28514442]; NEK4 (IntAct/BioGRID) [PMID 26186194, 28514442, 33961781]; OBP2A (IntAct/BioGRID) [PMID 26186194, 28514442, 33961781]; ORC4 (IntAct/BioGRID) [PMID 28514442]; PATE1 (BioGRID) [PMID 33961781]; PIGN (IntAct/BioGRID) [PMID 26186194, 28514442, 33961781]; PIGU (BioGRID) [PMID 26186194]; PON2 (IntAct/BioGRID) [PMID 26186194, 28514442, 33961781]; PSCA (BioGRID) [PMID 33961781]; PTCH1 (BioGRID) [PMID 26186194]; RNF4 (BioGRID) [PMID 29180619]; RPTOR (IntAct/BioGRID) [PMID 26186194, 28514442]; SDAD1 (IntAct/BioGRID) [PMID 26186194, 28514442]; SERPINA12 (IntAct/BioGRID) [PMID 28514442, 33961781]; SGPL1 (BioGRID) [PMID 26186194]; SLAMF1 (IntAct/BioGRID) [PMID 28514442]; SLC17A2 (IntAct/BioGRID) [PMID 28514442, 33961781]; SLC22A18 (IntAct/BioGRID) [PMID 28514442]; SLC25A16 (BioGRID) [PMID 26186194].
TXNDC15 interacts with SLC7A3 (IntAct/BioGRID) [PMID 26186194, 28514442, 33961781]; SPPL2B (IntAct/BioGRID) [PMID 28514442, 33961781]; TAFAZZIN (IntAct/BioGRID) [PMID 26186194, 28514442, 33961781]; TAPT1 (IntAct/BioGRID) [PMID 26186194, 28514442, 33961781]; TGOLN2 (BioGRID) [PMID 35696571]; TMEM106B (BioGRID) [PMID 33545068]; TMPRSS11B (IntAct/BioGRID) [PMID 28514442, 33961781]; TMPRSS13 (BioGRID) [PMID 33961781]; TMTC4 (IntAct/BioGRID) [PMID 26186194, 28514442, 33961781]; TRIM67 (BioGRID) [PMID 36215168]; TUBA1A (BioGRID) [PMID 26186194]; TUBA4A (IntAct/BioGRID) [PMID 26186194, 28514442]; ZDHHC17 (IntAct/BioGRID) [PMID 24705354].